Organism: Dictyostelium discoideum
Source: Gene Ontology annotations
Aspect: cellular component
Evidence codes: IDA direct assay; IMP mutant phenotype

Genes annotated directly (30):
- DDB_G0282055 (C2 domain-containing protein): is active in, IDA PMID:36524124 | located in, IDA PMID:30194235
- rab7A (Rab GTPase): located in, IDA PMID:35379834 | part of, IDA PMID:11553719
- DDB_G0282575 (RabGAP/TBC domain-containing protein): located in, IDA PMID:35379834
- rasB (Ras GTPase): is active in, IDA PMID:27821733
- DDB_G0287875 (ras association domain-containing protein): is active in, IDA (existence overlaps asexual reproduction) PMID:37121129 | located in, IDA PMID:40934557
- nramp1 (natural resistance-associated macrophage protein): located in, IDA PMID:16445684
- elmoE (engulfment and cell motility ELM family protein): located in, IDA PMID:22264729
- DDB_G0288977 (IQGAP-related protein): is active in, IDA (part of asexual reproduction) PMID:30622175
- DDB_G0272550 (hypothetical protein): is active in, IDA PMID:35267018
- limC (LIM-type zinc finger-containing protein): located in, IDA PMID:12374734
- DDB_G0270284 (DOMON domain-containing protein): located in, IDA PMID:35550931
- DDB_G0289833 (Phox domain-containing protein): located in, IDA PMID:37382666
- DDB_G0275795 (PH domain-containing protein): located in, IDA PMID:35379834
- forC (actin binding protein): located in, IDA PMID:21846933
- gefF (Ras guanine nucleotide exchange factor): located in, IDA PMID:30967009
- DDB_G0271806 (RapGAP/RanGAP domain-containing protein): located in, IDA PMID:30194235
- pip5k3 (1-phosphatidylinositol-3-phosphate 5-kinase): located in, IDA PMID:37382666
- vasP (vasodilator-stimulated phosphoprotein): located in, IDA PMID:35101769
- lmpA (lysosomal integral membrane glycoprotein): is active in, IDA PMID:10848626
- rab5A (Rab GTPase): located in, IDA PMID:35379834
- dynE (dynactin 25 kDa subunit): colocalizes with, IDA PMID:17010123 | located in, IDA PMID:16968738
- limD1 (LIM-type zinc finger-containing protein): located in, IDA PMID:12374734
- pikB (phosphatidylinositol-4,5-diphosphate 3-kinase): located in, IDA PMID:23132928
- DDB_G0283271 (DOMON related domain-containing protein): located in, IDA PMID:35550931
- adcA (FYVE-type zinc finger-containing protein): located in, IDA PMID:21179207
- p80 (endosomal membrane protein): located in, IDA PMID:16968738
- racF1 (Rho GTPase): part of, IDA PMID:10198067
- rasG (Ras GTPase): part of, IDA PMID:27821733
- dlpA (dynamin like protein): located in, IMP PMID:41332277
- cap (cyclase associated protein): located in, IDA PMID:22239817

GO term: macropinosome
A membrane-bounded, uncoated intracellular vesicle formed by the process of macropinocytosis.
Identifier: GO:0044354
Parent terms: is a pinosome
